# regulation of protein transport (GO:0051223)

Organism: Mus musculus
Source: miEAA, GO Annotations indirect mature

microRNAs (45):
mmu-miR-124-3p, mmu-miR-1264-3p, mmu-miR-181a-5p, mmu-miR-190a-5p, mmu-miR-1968-5p, mmu-miR-24-3p, mmu-miR-291a-5p, mmu-miR-291b-5p, mmu-miR-297b-3p, mmu-miR-301b-3p, mmu-miR-3062-5p, mmu-miR-3074-1-3p, mmu-miR-30e-5p, mmu-miR-3102-3p, mmu-miR-329-3p, mmu-miR-340-5p, mmu-miR-342-3p, mmu-miR-344d-3p, mmu-miR-344e-3p, mmu-miR-362-3p, mmu-miR-362-5p, mmu-miR-377-3p, mmu-miR-410-3p, mmu-miR-425-5p, mmu-miR-448-3p,
mmu-miR-466a-3p, mmu-miR-466d-3p, mmu-miR-466e-3p, mmu-miR-466f-3p, mmu-miR-466i-3p, mmu-miR-466l-3p, mmu-miR-466n-3p, mmu-miR-467f, mmu-miR-467g, mmu-miR-511-3p, mmu-miR-5135, mmu-miR-574-5p, mmu-miR-669f-3p, mmu-miR-669h-3p, mmu-miR-669i, mmu-miR-669j, mmu-miR-669k-3p, mmu-miR-669m-3p, mmu-miR-760-5p, mmu-miR-7b-5p
